motor neuron
Danio rerio, Alliance of Genome Resources curated wild-type expression

An efferent neuron that passes from the central nervous system or a ganglion toward or to a muscle and conducts an impulse that causes movement.

Identifier: ZFA:0009052
Synonyms: motoneuron
Parent terms: is a efferent neuron
Child terms with annotated genes: cranial motor neuron (10); primary motor neuron (55); secondary motor neuron (10)
Aspect: zebrafish anatomy

Genes expressed here (65):
- alcama (activated leukocyte cell adhesion molecule a): (Hatching:Long-pec, immunohistochemistry) PMID:9242415
- als2a (alsin Rho guanine nucleotide exchange factor ALS2 a): (Larval:Protruding-mouth, RNA in situ) PMID:30165106; (Pharyngula:Prim-5, RNA in situ) PMID:30165106
- appb (amyloid beta precursor protein b): (Pharyngula:Prim-5, RNA in situ) PMID:11862463
- atxn2 (ataxin 2): (Larval:Protruding-mouth, RNA in situ) PMID:30165106; (Hatching:Long-pec, RNA in situ) PMID:30165106
- cadm4 (cell adhesion molecule 4): (Hatching:Long-pec, RNA in situ) PMID:18095341
- cenpv (centromere protein V): (Larval:Day 4, RNA in situ) PMID:30165106
- chchd10 (coiled-coil-helix-coiled-coil-helix domain containing 10): (Larval:Protruding-mouth, RNA in situ) PMID:30165106
- chmp2bb (charged multivesicular body protein 2Bb): (Hatching:Long-pec, RNA in situ) PMID:30165106; (Larval:Day 4, RNA in situ) PMID:30165106; 1 more
- chodl (chondrolectin): (Segmentation:20-25 somites, RNA in situ) PMID:22457492; (Segmentation:5-9 somites, RNA in situ) PMID:22457492; 1 more
- clp1 (cleavage factor polyribonucleotide kinase subunit 1): (Larval:Protruding-mouth, RNA in situ) PMID:24766810
- clstn2a (calsyntenin 2a): (Pharyngula:Prim-5, RNA in situ) PMID:25463516
- cxcr4b (C-X-C motif chemokine receptor 4b): (Pharyngula:Prim-5, RNA in situ) PMID:11731248; (Pharyngula:Prim-15, RNA in situ) PMID:11731248; 1 more
- dab1b (DAB adaptor protein 1b): (Pharyngula:Prim-5, RNA in situ) PMID:22364494
- dla (deltaA): (Segmentation:5-9 somites, RNA in situ) PMID:9425132
- dlb (deltaB): (Segmentation:5-9 somites, RNA in situ) PMID:9425132
- dld (deltaD): (Segmentation:5-9 somites, RNA in situ) PMID:9425132
- erbb3b (erb-b2 receptor tyrosine kinase 3b): (Hatching:Long-pec, RNA in situ) PMID:23167977
- fignl1 (fidgetin like 1): (Hatching:Long-pec, immunohistochemistry) PMID:29535193
- gria1a (glutamate ionotropic receptor AMPA type subunit 1a): (Larval:Protruding-mouth, RNA in situ) PMID:18224707
- gria1b (glutamate ionotropic receptor AMPA type subunit 1b): (Larval:Protruding-mouth, RNA in situ) PMID:18224707
- gria2a (glutamate ionotropic receptor AMPA type subunit 2a): (Larval:Protruding-mouth, RNA in situ) PMID:18224707
- gria3a (glutamate ionotropic receptor AMPA type subunit 3a): (Larval:Protruding-mouth, RNA in situ) PMID:18224707
- gria3b (glutamate ionotropic receptor AMPA type subunit 3b): (Larval:Protruding-mouth, RNA in situ) PMID:18224707
- gria4a (glutamate ionotropic receptor AMPA type subunit 4a): (Larval:Protruding-mouth, RNA in situ) PMID:18224707
- grm4 (glutamate metabotropic receptor 4): (Larval:Protruding-mouth, RNA in situ) PMID:23047810
- grm7p: (Larval:Protruding-mouth, RNA in situ) PMID:23047810
- hmgb1a (high mobility group box 1a): (Adult, RNA in situ) PMID:23996344; (Adult, immunohistochemistry) PMID:23996344
- hnrnpa1a (heterogeneous nuclear ribonucleoprotein A1a): (Larval:Day 4, RNA in situ) PMID:30165106; (Larval:Protruding-mouth, RNA in situ) PMID:30165106; 1 more
- hoxb1a (homeobox B1a): (Pharyngula:Prim-5, RNA in situ) PMID:17651720
- irx3a (iroquois homeobox 3a): (Pharyngula:Prim-5, RNA in situ) PMID:15580554
- isl1a (ISL LIM homeobox 1a): (Segmentation:26+ somites, RNA in situ) PMID:12126484; (Segmentation:5-9 somites, RNA in situ) PMID:9425132; 10 more
- isl2a (ISL LIM homeobox 2a): (Larval:Protruding-mouth, RNA in situ) PMID:27418670; (Segmentation:10-13 somites, RNA in situ) PMID:27126199; 6 more
- kidins220b (kinase D interacting substrate 220b): (Pharyngula:Prim-15, RNA in situ) PMID:22609016
- lhx3 (LIM homeobox 3): (Segmentation:14-19 somites, RNA in situ) PMID:10683174; (Segmentation:14-19 somites, RNA in situ) PMID:8575312; 3 more
- lrp8 (low density lipoprotein receptor-related protein 8, apolipoprotein e receptor): (Pharyngula:Prim-5, RNA in situ) PMID:22364494
- mbpa (myelin basic protein a): (Larval:Day 4, RNA in situ) PMID:23167977
- mnx1 (motor neuron and pancreas homeobox 1): (Larval:Protruding-mouth, RNA in situ) PMID:30165106; (Hatching:Long-pec, RNA in situ) PMID:30165106; 4 more
- mnx2b (motor neuron and pancreas homeobox 2b): (Pharyngula:Prim-15, RNA in situ) PMID:24218366
- neurod1 (neuronal differentiation 1): (Segmentation:14-19 somites, RNA in situ) PMID:9733104; (Segmentation:5-9 somites, RNA in situ) PMID:9733104
- nkx6-1 (NK6 homeobox 1): (Pharyngula:Prim-5, RNA in situ) PMID:17307034
- nrxn2a (neurexin 2a): (Pharyngula:Prim-5, RNA in situ) PMID:24218366
- olig2 (oligodendrocyte lineage transcription factor 2): (Segmentation:14-19 somites, RNA in situ) PMID:24244857; (Hatching:Long-pec, RNA in situ) PMID:16875686; 4 more
- pax6a (paired box 6a): (Pharyngula:Prim-5, RNA in situ) PMID:17307034
- pcdh18b (protocadherin 18b): (Larval:Day 4, RNA in situ) PMID:30165106
- pdlim5a (PDZ and LIM domain 5a): (Hatching:Long-pec, RNA in situ) PMID:17937393
- pdzrn3b (PDZ domain containing RING finger 3b): (Pharyngula:Prim-15, RNA in situ) PMID:22609016
- phox2a (paired like homeobox 2A): (Pharyngula:Prim-5, RNA in situ) PMID:17088561; (Segmentation:14-19 somites, RNA in situ) PMID:17088561; 2 more
- plxna3 (plexin A3): (Pharyngula:Prim-5, RNA in situ) PMID:17475806
- ppm1g (protein phosphatase, Mg2+/Mn2+ dependent, 1G): (Segmentation:14-19 somites, RNA in situ) PMID:23723158; (Segmentation:5-9 somites, RNA in situ) PMID:23723158
- prickle1b (prickle homolog 1b): (Pharyngula:Prim-5, RNA in situ) PMID:17651720
- rtn4b (reticulon 4b): (Hatching:Long-pec, immunohistochemistry) PMID:24755266
- sall3a (spalt-like transcription factor 3a): (Pharyngula:Prim-5, RNA in situ) PMID:12590351
- scn8aa (sodium channel, voltage gated, type VIII, alpha subunit a): (Larval:Protruding-mouth, RNA in situ) PMID:18729213
- sema3e (sema domain, immunoglobulin domain (Ig), short basic domain, secreted, (semaphorin) 3E): (Segmentation:14-19 somites, RNA in situ) PMID:31464029; (Segmentation:26+ somites, RNA in situ) PMID:31464029
- slit3 (slit homolog 3 (Drosophila)): (Pharyngula:Prim-5, RNA in situ) PMID:11161558
- snrnp70 (small nuclear ribonucleoprotein 70 (U1)): (Pharyngula:Prim-5, immunohistochemistry) PMID:28392072
- sp8a (sp8 transcription factor a): (Pharyngula:Prim-5, RNA in situ) PMID:25137640; (Pharyngula:Prim-5, RNA in situ)
- syn2b (synapsin IIb): (Pharyngula:Prim-15, RNA in situ) PMID:24218366
- syt2b (synaptotagmin IIb): (Larval:Protruding-mouth, immunohistochemistry) PMID:20643933; (Larval:Day 4, immunohistochemistry) PMID:20643933; 1 more
- syt7b (synaptotagmin VIIb): (Larval:Day 4, immunohistochemistry) PMID:20643933; (Larval:Protruding-mouth, immunohistochemistry) PMID:20643933
- tal2 (T-cell acute lymphocytic leukemia 2): (Segmentation:14-19 somites, RNA in situ) PMID:15582776
- trpc3 (transient receptor potential cation channel, subfamily C, member 3): (Pharyngula:Prim-5, RNA in situ) PMID:24038627; (Hatching:Long-pec, RNA in situ) PMID:24038627; 1 more
- trpc5a (transient receptor potential cation channel, subfamily C, member 5a): (Pharyngula:Prim-5, RNA in situ) PMID:24038627; (Larval:Day 5, RNA in situ) PMID:24038627; 1 more
- trpc7b (transient receptor potential cation channel, subfamily C, member 7b): (Larval:Protruding-mouth, RNA in situ) PMID:24038627; (Hatching:Long-pec, RNA in situ) PMID:24038627
- trpm2 (transient receptor potential cation channel, subfamily M, member 2): (Pharyngula:Prim-5, RNA in situ) PMID:23908157

Further genes annotated to more specific terms (46):
ache, atl1, atp6v0cb, bicd1a, bicd1b, chata, dact3a, dact3b, dcc, dscama, elavl3, epb41l3a, esrrb, esrrga, flot1a, flot2a, gad1b, gata2b, gfra1b, grna, inab, insm1a, insm1b, lhx4, mc4r,
met, mnx2a, neurog1, nfasca, nhsl1b, nkx2.2a, nrp1a, olfm2a, olig4, plxna4, pnx, prdm14, prune2, ret, sall1a, sema5a, stat3, tbx20, thsd7aa, ucn1, znf488
